GO0003720 telomerase activity
Homo sapiens, miEAA, miRWalk GO mature

microRNAs (9):
- hsa-miR-124-3p
- hsa-miR-138-5p
- hsa-miR-16-5p
- hsa-miR-193b-3p
- hsa-miR-335-5p
- hsa-miR-484
- hsa-miR-498-5p
- hsa-miR-744-5p
- hsa-miR-935
